# positive regulation of myotube differentiation (GO:0010831)

Organism: Homo sapiens
Source: miEAA, GO Annotations indirect mature

microRNAs (200):
hsa-miR-103a-3p, hsa-miR-106a-5p, hsa-miR-10a-5p, hsa-miR-10b-5p, hsa-miR-1179, hsa-miR-1183, hsa-miR-1208, hsa-miR-1234-3p, hsa-miR-124-3p, hsa-miR-1245b-5p, hsa-miR-1250-3p, hsa-miR-125a-3p, hsa-miR-125a-5p, hsa-miR-125b-5p, hsa-miR-1267, hsa-miR-1275, hsa-miR-128-3p, hsa-miR-129-5p, hsa-miR-1295b-3p, hsa-miR-130b-5p, hsa-miR-133a-3p, hsa-miR-133b, hsa-miR-141-3p, hsa-miR-143-3p, hsa-miR-145-5p,
hsa-miR-1470, hsa-miR-148a-5p, hsa-miR-150-5p, hsa-miR-151a-5p, hsa-miR-151b, hsa-miR-153-5p, hsa-miR-155-5p, hsa-miR-17-5p, hsa-miR-181a-2-3p, hsa-miR-181a-5p, hsa-miR-183-3p, hsa-miR-186-3p, hsa-miR-18a-3p, hsa-miR-193a-3p, hsa-miR-197-3p, hsa-miR-199a-3p, hsa-miR-19a-3p, hsa-miR-19b-3p, hsa-miR-200a-3p, hsa-miR-202-5p, hsa-miR-205-5p, hsa-miR-211-3p, hsa-miR-214-3p, hsa-miR-215-3p, hsa-miR-219a-2-3p,
hsa-miR-219b-3p, hsa-miR-22-3p, hsa-miR-2276-5p, hsa-miR-24-3p, hsa-miR-2682-3p, hsa-miR-26b-5p, hsa-miR-27a-3p, hsa-miR-28-5p, hsa-miR-3064-3p, hsa-miR-30a-3p, hsa-miR-30d-3p, hsa-miR-30e-3p, hsa-miR-3121-3p, hsa-miR-3130-3p, hsa-miR-3134, hsa-miR-3137, hsa-miR-3139, hsa-miR-3142, hsa-miR-3152-5p, hsa-miR-3164, hsa-miR-3168, hsa-miR-3191-3p, hsa-miR-335-3p, hsa-miR-335-5p, hsa-miR-337-3p,
hsa-miR-34b-3p, hsa-miR-365a-5p, hsa-miR-365b-5p, hsa-miR-367-5p, hsa-miR-3670, hsa-miR-3672, hsa-miR-3689d, hsa-miR-378g, hsa-miR-3938, hsa-miR-4252, hsa-miR-4279, hsa-miR-4287, hsa-miR-4290, hsa-miR-4291, hsa-miR-4294, hsa-miR-4310, hsa-miR-4423-5p, hsa-miR-4424, hsa-miR-4447, hsa-miR-4452, hsa-miR-4454, hsa-miR-4469, hsa-miR-4472, hsa-miR-4482-3p, hsa-miR-4502,
hsa-miR-4524a-3p, hsa-miR-4524b-3p, hsa-miR-4525, hsa-miR-4534, hsa-miR-4665-5p, hsa-miR-4667-3p, hsa-miR-4680-5p, hsa-miR-4685-3p, hsa-miR-4712-3p, hsa-miR-4712-5p, hsa-miR-4715-3p, hsa-miR-4719, hsa-miR-4723-5p, hsa-miR-4735-5p, hsa-miR-4753-3p, hsa-miR-4762-5p, hsa-miR-4768-5p, hsa-miR-4774-3p, hsa-miR-4775, hsa-miR-4777-5p, hsa-miR-4793-3p, hsa-miR-4802-5p, hsa-miR-484, hsa-miR-5003-3p, hsa-miR-5010-5p,
hsa-miR-513b-5p, hsa-miR-518a-5p, hsa-miR-518d-5p, hsa-miR-518e-5p, hsa-miR-518f-5p, hsa-miR-5193, hsa-miR-519a-5p, hsa-miR-519b-5p, hsa-miR-519c-5p, hsa-miR-520c-5p, hsa-miR-522-5p, hsa-miR-523-5p, hsa-miR-526a-5p, hsa-miR-527, hsa-miR-548aw, hsa-miR-548e-5p, hsa-miR-5585-3p, hsa-miR-5680, hsa-miR-5696, hsa-miR-5698, hsa-miR-579-3p, hsa-miR-585-5p, hsa-miR-590-3p, hsa-miR-617, hsa-miR-625-5p,
hsa-miR-629-3p, hsa-miR-642a-3p, hsa-miR-642a-5p, hsa-miR-642b-3p, hsa-miR-643, hsa-miR-6501-5p, hsa-miR-6508-5p, hsa-miR-664b-3p, hsa-miR-664b-5p, hsa-miR-665, hsa-miR-668-3p, hsa-miR-6757-3p, hsa-miR-6759-3p, hsa-miR-6760-3p, hsa-miR-6773-3p, hsa-miR-6780a-3p, hsa-miR-6781-3p, hsa-miR-6809-3p, hsa-miR-6820-3p, hsa-miR-6831-3p, hsa-miR-6833-3p, hsa-miR-6836-3p, hsa-miR-6851-5p, hsa-miR-6864-3p, hsa-miR-6867-3p,
hsa-miR-6870-5p, hsa-miR-6892-3p, hsa-miR-6894-5p, hsa-miR-708-5p, hsa-miR-7107-5p, hsa-miR-7111-5p, hsa-miR-7113-3p, hsa-miR-7154-3p, hsa-miR-7157-5p, hsa-miR-7159-3p, hsa-miR-744-3p, hsa-miR-744-5p, hsa-miR-764, hsa-miR-765, hsa-miR-766-5p, hsa-miR-769-5p, hsa-miR-770-5p, hsa-miR-7854-3p, hsa-miR-8055, hsa-miR-8067, hsa-miR-8082, hsa-miR-885-3p, hsa-miR-92a-3p, hsa-miR-92b-5p, hsa-miR-940
